GO term: negative regulation of adenylate cyclase-activating G protein-coupled receptor signaling pathway
Species: Drosophila melanogaster
Database: Gene Ontology annotations
Description: Any process that stops, prevents or reduces the frequency, rate or extent of an adenylate cyclase-activating G protein-coupled receptor signaling pathway.
Identifier: GO:0106072
Synonyms: negative regulation of adenylate cyclase-activating G-protein coupled receptor signaling pathway
Parent terms: is a negative regulation of G protein-coupled receptor signaling pathway; is a regulation of adenylate cyclase-activating G protein-coupled receptor signaling pathway
Regulates: negatively regulates adenylate cyclase-activating G protein-coupled receptor signaling pathway
Aspect: biological process
Evidence codes: IMP mutant phenotype

Genes annotated directly (2):
- dnc (dunce): involved in, IMP PMID:20188656; IMP PMID:28076795
- hang (hangover): involved in, IMP PMID:28076795
